# potassium channel activity (GO:0005267)

Organism: Caenorhabditis elegans
Source: WormEnrichr library GO Molecular Function AutoRIF Predicted zscore
Set type: genes predicted for the term from their co-expression with genes already linked to it

Genes (200):
aat-5, abts-3, acy-1, acy-2, aex-3, amt-3, apt-9, arcp-1, atln-2, avr-14, bug-1, C03H5.6, C26D10.6, cab-1, cah-6, cal-4, camt-1, ccb-1, cdka-1, ceh-18, cest-19, cha-1, che-12, ckr-2, cla-1,
clh-2, clip-1, cmk-1, cpna-5, daf-37, daf-5, dgk-1, dgk-3, dgk-5, DH11.5, dlk-1, dmsr-1, dmsr-8, dop-1, dop-2, dop-3, dop-5, dyc-1, dyn-1, eat-4, egl-10, egl-19, egl-2, egl-21, egl-8,
exp-2, F10E7.9, F19C6.3, F20D6.8, F21D12.3, F28E10.1, F32B5.7, F54G2.1, flp-1, fmil-1, frm-3, frm-8, frpr-9, gar-1, gar-2, gbb-1, gbb-2, glb-24, glb-25, glc-3, glr-5, gpa-3, gpa-7, gpcp-1, H01G02.3,
H10E21.5, hif-1, ida-1, ilcr-1, inx-1, jip-1, jnk-1, jph-1, K05F1.6, kcc-2, kcnl-1, kin-1, kin-2, kin-29, klp-4, kvs-3, lec-3, lev-10, lgc-39, lgc-46, lgc-56, lge-1, lim-9, lin-14, madd-4,
marc-5, mec-1, mfsd-6, mgl-2, mgl-3, mpz-1, nca-2, ncx-4, nep-11, nep-21, nep-26, nhr-1, nlp-14, nlp-8, npr-2, npr-3, nrsn-1, nrx-1, nssp-70, olrn-1, pde-1, pde-4, pdf-1, pdfr-1, pghm-1,
pitp-1, plc-1, pll-1, prhg-1, ptl-1, qui-1, rab-3, rbf-1, rga-6, rgs-6, rhgf-1, rimb-1, rpy-1, sad-1, saeg-1, sbt-1, scd-2, seb-3, shk-1, shl-1, shw-1, sipa-1, slo-1, slo-2, snt-1,
snt-4, sol-1, srsy-2, sue-1, sul-2, syd-1, T12A7.2, T13H5.1, T28D6.4, T28D6.5, tag-180, tax-6, tbc-16, tbc-8, tmc-1, tom-1, tpa-1, trk-1, trp-1, trp-2, twk-17, twk-2, twk-43, tyra-3, ubc-17,
unc-1, unc-10, unc-103, unc-104, unc-13, unc-14, unc-17, unc-18, unc-2, unc-25, unc-31, unc-36, unc-41, unc-43, unc-49, unc-58, unc-7, unc-73, unc-77, unc-79, unc-80, unc-9, W05H12.1, ZC581.9, ZK265.7
